dre-miR-126
Danio rerio, miRecords validated targets

Validated targets (3):
- vcam1b (vascular cell adhesion molecule 1b): PMID 18694566
- spred1 (sprouty related EVH1 domain containing 1): PMID 18694566
- pik3r2 (phosphoinositide-3-kinase, regulatory subunit 2 (beta)): PMID 18694566
